keratitis
Homo sapiens, Rat Genome Database disease ontology annotations

A corneal disease that is characterized by inflammation of the cornea.

Identifier: DOID:4677
Synonyms: keratitides
Parent terms: is a corneal disease
Child terms with annotated genes: herpes simplex virus keratitis (23); autosomal dominant keratitis (2); corneal neovascularization (21); superficial keratitis (1); corneal ulcer (5); Acanthamoeba Keratitis (1); Bacterial Keratitis (15); Fungal Keratitis (5); Keratitis-Ichthyosis-Deafness Syndrome (2); Keratitis Fugax Hereditaria (1); keratoconjunctivitis (14)
Evidence codes: EXP inferred from experiment; IAGP association of genotype and phenotype; IEP expression pattern; ISO sequence orthology

Genes annotated directly (6):
- CXCL8 (C-X-C motif chemokine ligand 8): EXP from CTD PMID:23661603
- TLR4 (toll like receptor 4): IAGP PMID:24074256; IEP PMID:18398706; ISO PMID:19074808; 1 more
- GJB2 (gap junction protein beta 2): EXP from CTD PMID:16172043
- IL6 (interleukin 6): susceptibility, IAGP PMID:22503230
- TLR2 (toll like receptor 2): EXP from CTD PMID:23661603; IEP PMID:18398706; ISO PMID:17875630 | treatment, ISO PMID:21647173
- VIP (vasoactive intestinal peptide): ISO PMID:21666233

Further genes annotated to more specific terms (63):
- ADSS1 (adenylosuccinate synthase 1)
- AFG3L2 (AFG3 like matrix AAA peptidase subunit 2)
- AGT (angiotensinogen)
- AGTR1 (angiotensin II receptor type 1)
- AP1B1 (adaptor related protein complex 1 subunit beta 1)
- APOE (apolipoprotein E)
- ATM (ATM serine/threonine kinase)
- CCL2 (C-C motif chemokine ligand 2)
- CCL20 (C-C motif chemokine ligand 20)
- CCR2 (C-C motif chemokine receptor 2)
- CCR3 (C-C motif chemokine receptor 3)
- CCR5 (C-C motif chemokine receptor 5)
- CCR6 (C-C motif chemokine receptor 6)
- CD274 (CD274 molecule)
- CD36 (CD36 molecule (CD36 blood group))
- CEBPB (CCAAT enhancer binding protein beta)
- CLEC7A (C-type lectin domain containing 7A)
- CRLF2 (cytokine receptor like factor 2)
- CX3CR1 (C-X3-C motif chemokine receptor 1)
- CXCR3 (C-X-C motif chemokine receptor 3)
- DDR2 (discoidin domain receptor tyrosine kinase 2)
- EIF2AK2 (eukaryotic translation initiation factor 2 alpha kinase 2)
- FAS (Fas cell surface death receptor)
- FGF2 (fibroblast growth factor 2)
- FLT1 (fms related receptor tyrosine kinase 1)
- ICAM1 (intercellular adhesion molecule 1)
- IFNB1 (interferon beta 1)
- IFNG (interferon gamma)
- IL10 (interleukin 10)
- IL17A (interleukin 17A)
- IL18 (interleukin 18)
- IL1B (interleukin 1 beta)
- IL1R1 (interleukin 1 receptor type 1)
- IL1RN (interleukin 1 receptor antagonist)
- IL21 (interleukin 21)
- IL23A (interleukin 23 subunit alpha)
- ITGAV (integrin subunit alpha V)
- KDR (kinase insert domain receptor)
- LY96 (lymphocyte antigen 96)
- MMP9 (matrix metallopeptidase 9)
- MUC16 (mucin 16, cell surface associated)
- MUC4 (mucin 4, cell surface associated)
- MUC5AC (mucin 5AC, oligomeric mucus/gel-forming)
- MYD88 (MYD88 innate immune signal transduction adaptor)
- NGF (nerve growth factor)
- NLRP3 (NLR family pyrin domain containing 3)
- NRTN (neurturin)
- PAX6 (paired box 6)
- PECAM1 (platelet and endothelial cell adhesion molecule 1)
- PPARG (peroxisome proliferator activated receptor gamma)
- RNASEL (ribonuclease L)
- SACK1H (scaffolding CK1 anchoring protein H)
- SCN8A (sodium voltage-gated channel alpha subunit 8)
- SERPINF1 (serpin family F member 1)
- STAT4 (signal transducer and activator of transcription 4)
- TLR5 (toll like receptor 5)
- TLR9 (toll like receptor 9)
- TNF (tumor necrosis factor)
- TNFAIP6 (TNF alpha induced protein 6)
- TREM1 (triggering receptor expressed on myeloid cells 1)
- TSLP (thymic stromal lymphopoietin)
- UGP2 (UDP-glucose pyrophosphorylase 2)
- VEGFA (vascular endothelial growth factor A)
